# regulation of protein targeting to mitochondrion

Organism: Homo sapiens
Source: Harmonizome dataset GO Biological Process Annotations
Set type: biological process
Association: gene-biological process associations from curated gene annotations
Measurement: association by literature curation

Any process that modulates the frequency, rate or extent of protein targeting to mitochondrion. (Gene Ontology, GO_1903214)

Genes (8):
- ATP5IF1 (ATP synthase inhibitory factor subunit 1)
- HAX1 (HCLS1 associated protein X-1)
- LRRK2 (leucine rich repeat kinase 2)
- PARL (presenilin associated rhomboid like)
- PDCD5 (programmed cell death 5)
- PINK1 (PTEN induced kinase 1)
- PRKN (parkin RBR E3 ubiquitin protein ligase)
- SREBF1 (sterol regulatory element binding transcription factor 1)

Link: http://amigo.geneontology.org/amigo/term/GO:1903214
